Gene set: coronary artery disease
Species: Homo sapiens
Database: Harmonizome dataset HPO Gene-Disease Associations
Description: An artery disease that is characterized by plaque building up along the inner walls of the arteries of the heart resulting in a narrowing of the arteries and a reduced blood supply to the cardiac muscles. (Human Disease Ontology, DOID_3393)
Link: http://compbio.charite.de/hpoweb/showterm?id=HP:0001677
Set type: phenotype
Association: gene-phenotype associations by mapping disease genes to disease phenotypes
Measurement: association by data aggregation

Genes (65):
- AKT2 (AKT serine/threonine kinase 2)
- GTF2I (general transcription factor IIi)
- HLA-DPB1 (major histocompatibility complex, class II, DP beta 1)
- CALR (calreticulin)
- HLA-B (major histocompatibility complex, class I, B)
- CYP27A1 (cytochrome P450 family 27 subfamily A member 1)
- GTF2IRD1 (GTF2I repeat domain containing 1)
- LIMK1 (LIM domain kinase 1)
- IL10 (interleukin 10)
- APOB (apolipoprotein B)
- APOA1 (apolipoprotein A1)
- ABCG5 (ATP binding cassette subfamily G member 5)
- STAT4 (signal transducer and activator of transcription 4)
- TBL2 (transducin beta like 2)
- ACTA2 (actin alpha 2, smooth muscle)
- ZMPSTE24 (zinc metallopeptidase STE24)
- IL23R (interleukin 23 receptor)
- RAF1 (Raf-1 proto-oncogene, serine/threonine kinase)
- C4A (complement C4A (Chido/Rodgers blood group))
- FOS (Fos proto-oncogene, AP-1 transcription factor subunit)
- BRAF (B-Raf proto-oncogene, serine/threonine kinase)
- LMNA (lamin A/C)
- CLIP2 (CAP-Gly domain containing linker protein 2)
- BAZ1B (bromodomain adjacent to zinc finger domain 1B)
- MYH9 (myosin heavy chain 9)
- SLC2A10 (solute carrier family 2 member 10)
- APOE (apolipoprotein E)
- AGPAT2 (1-acylglycerol-3-phosphate O-acyltransferase 2)
- SERPIND1 (serpin family D member 1)
- TP53 (tumor protein p53)
- LIPC (lipase C, hepatic type)
- TLR4 (toll like receptor 4)
- NOD2 (nucleotide binding oligomerization domain containing 2)
- ABCC6 (ATP binding cassette subfamily C member 6)
- CAV1 (caveolin 1)
- MLX (MAX dimerization protein MLX)
- MPL (MPL proto-oncogene, thrombopoietin receptor)
- PTPN11 (protein tyrosine phosphatase non-receptor type 11)
- ABCA1 (ATP binding cassette subfamily A member 1)
- PRTN3 (proteinase 3)
- WRN (WRN RecQ like helicase)
- GLA (galactosidase alpha)
- JAK2 (Janus kinase 2)
- LPL (lipoprotein lipase)
- ELN (elastin)
- IDUA (alpha-L-iduronidase)
- MYH11 (myosin heavy chain 11)
- TNFRSF1A (TNF receptor superfamily member 1A)
- BSCL2 (BSCL2 lipid droplet biogenesis associated, seipin)
- TET2 (tet methylcytosine dioxygenase 2)
- HGD (homogentisate 1,2-dioxygenase)
- ABCG8 (ATP binding cassette subfamily G member 8)
- IL12RB2 (interleukin 12 receptor subunit beta 2)
- IL12B (interleukin 12B)
- MEFV (MEFV innate immunity regulator, pyrin)
- PPARG (peroxisome proliferator activated receptor gamma)
- CTLA4 (cytotoxic T-lymphocyte associated protein 4)
- ENPP1 (ectonucleotide pyrophosphatase/phosphodiesterase 1)
- KCNJ5 (potassium inwardly rectifying channel subfamily J member 5)
- CBS (cystathionine beta-synthase)
- RFC2 (replication factor C subunit 2)
- LCAT (lecithin-cholesterol acyltransferase)
- PTPN22 (protein tyrosine phosphatase non-receptor type 22)
- PTEN (phosphatase and tensin homolog)
- SH2B3 (SH2B adaptor protein 3)
